Organism: Homo sapiens
Source: ChEA3 tissue library, hematopoietic
Content: genes co-expressed with the factor in samples of this tissue

Co-expressed genes (300):
XPNPEP3, ZNF684, UBE2V1P6, RP3-369A17.2, TMEM116, LGI1, BPHL, MYH7B, RP1-308E4.1, DRAXIN, RP1-34L19.1, ZDHHC11, LDAF1, VPS35L, MOGAT3, GSTZ1, CHST5, MIR9-1HG, CHST6, SULT2A1, PLA2G4C, SLC29A4, UBE2V1P8, CA5A, STMND1,
TCF23, GGT6, RP11-382D8.5, IYD, SLC7A14, SSTR2, MAS1, TLCD2, GCM1, STK33, ALDH8A1, PCDHB1, HAP1, MTHFD2P1, FUT2, UQCRHL, FAM110D, GPLD1, ZNF483, RPS3AP26, EEF1A1P19, ZNF169, CTD-2192J16.15, FER1L4, PCBD2,
NPFFR1, CTRC, EEF1A1P11, ABCB5, SAMD5, EEF1A1P13, RP11-680E19.1, PRKN, PRR27, TFAP4, ACKR2, HAMP, MACROD2, RPS3AP5, GLB1L3, ZNF66, AC073065.3, DNAL1, RP11-644F5.10, RPS3AP46, MRPS17P1, HMGB1P39, ADAM29, MS4A10, KSR2,
TACC2, KCTD19, ZNF382, GALR1, PPIL6, SLC28A2, LEP, AC083899.1, FGF8, SHH, TMEM130, POPDC1, SLC47A1, IL17F, UPF3B, RP11-267J23.1, MOBP, FBXO27, ABC7-42418200C9.1, ZNF969P, CFAP74, TRIM72, RP1-296G17.3, POU2F3, BCDIN3D,
KLK11, FSD2, EYS, RP11-44F14.1, NIFKP4, RP13-198D9.4, NOVA1, MARVELD3, PLPP2, ZNF835, MAGEA10, SNHG33, PGBD4, PDE4C, CACNA1A, NRXN3, RPL7P23, RP11-39H3.1, IQANK1, Z97634.3, PIGR, RP11-43P5.1, TNNT2, RPL7P9, RPL7P1,
UBTFL11, DDX25, STRC, ASGR1, MCMDC2, RNF207, DACT3, SH2D3A, FLT3LG, RPS3AP6, P2RX5-TAX1BP3, SCIN, TSPAN10, FFAR2, BNIP3P37, CLDN4, USHBP1, HMGN1P14, TTC16, TRMT10B, ZNF527, COX18, WTIP, PCDHGA8, CPEB1,
CA13, STAC2, NECTIN4, EEF1A1P6, RP11-69L16.5, PGBD5, CHRNB4, OTUD7B, RP11-354K4.1, UBTFL9, RBFOX3, AC016712.1, CPT1C, ANKS4B, FOXP2, MTND4P30, C3orf70, FRMPD1, OPA3, SYNPO2L, OR1AB1P, RP11-485B17.10, TBC1D24, ANXA13, RERG,
CCDC40, DYNC2LI1, CTC-543D15.1, YWHAQP5, CCDC142, DNAH7, CCR4, PRELID3A, RP11-231P20.2, PRR19, SLC25A5P1, ZFP42, ANKRD45, ZNF843, XKR4, LLNLF-187D8.1, WDR93, DENND2A, LYRM7, CELF5, SLC30A2, IGSF1, FFAR4, APOH, AC110926.4,
RP11-529J17.5, FXYD6P3, RP11-627K11.5, AC005042.1, AC006499.9, AC007322.5, AC008622.1, AC008641.1, AC011380.1, AC012363.1, AC016734.1, AC018902.1, AC022210.1, AC026449.1, AC055866.1, AC069499.1, AC073130.2, AC091304.1, AC098784.1, AC104581.1, AC105009.1, AC126407.1, AL049872.1, AL138751.1, AL158839.1,
AL356135.1, AP001888.1, CR759815.1, CR847794.1, CT476828.15, CT476828.7, CT476828.8, CTD-2031P19.4, GU182354.5, GU182358.3, HCG19P, IGHD1-1, IGHD1-14, IGHD1-20, IGHD1-26, IGHD1-7, IGHD1OR15-1A, IGHD1OR15-1B, IGHD2-21, IGHD4-11, IGHD4-17, IGHD4-23, IGHD4-4, IGHD4OR15-4A, IGHD4OR15-4B,
IGHD5-12, IGHD5-18, IGHD5-24, IGHD5-5, IGHD5OR15-5A, IGHD5OR15-5B, IGHD6-13, IGHD6-19, IGHD6-25, IGHD6-6, IGHD7-27, IGHV1OR16-2, IGHVIII-22-2, KRT18P53, NMTRS-TGA3-1, RP1-66C13.2, RP11-145M9.2, RP11-157B13.10, RP11-23E10.5, RP11-324E6.8, RP11-395E19.5, RP11-432M8.4, RP11-435I10.6, RP11-467N20.8, RP11-552E4.4,
RP6-166C19.17, RP6-166C19.18, RP6-166C19.20, RP6-166C19.23, RPL41P5, TRBD1, TRDD1, TRDD2, TRDD3, TSPY16P, USP9YP22, USP9YP24, WI2-1043J20.1, GS1-388B5.8, RP11-17E15.1, AC087651.1, IGHVII-62-1, TSPY21P, RP11-483E23.12, RP11-536P16.11, CH17-184J24.5, AC087499.8, AC063956.1, AC063956.2, CTD-2057D4.2

Transcription factor: ZNF284 (zinc finger protein 284)
